microRNA set: MET activates PTPN11
Species: Homo sapiens
Database: miEAA, miRPathDB Reactome mature

microRNAs (5):
- hsa-miR-433-3p
- hsa-miR-199a-3p
- hsa-miR-27a-3p
- hsa-miR-409-3p
- hsa-miR-200a-3p
